Organism: Arabidopsis thaliana
Source: Gene Ontology annotations
Aspect: biological process
Evidence codes: IGI genetic interaction; IMP mutant phenotype

Genes annotated directly (9):
- AT2G23950 (Leucine-rich repeat protein kinase family protein): acts upstream of or within, IGI with CLE26 PMID:29789310; IMP PMID:29789310 | involved in, IMP PMID:29789310
- AT3G01300 (Protein kinase superfamily protein): involved in, IMP PMID:34935965
- AT3G28690 (Protein kinase superfamily protein): involved in, IMP PMID:34935965
- AT3G59350 (Protein kinase superfamily protein): involved in, IMP PMID:33909893
- AT4G08850 (Leucine-rich repeat receptor-like protein kinase family protein): involved in, IMP PMID:34535661
- AT5G15080 (Protein kinase superfamily protein): involved in, IMP PMID:34935965
- NIK1 (NSP-interacting kinase 1): involved in, IMP PMID:29789310
- NIK2 (NSP-interacting kinase 2): involved in, IMP PMID:29789310
- SARK (Leucine-rich repeat protein kinase family protein): involved in, IMP PMID:29789310

GO term: cellular response to peptide
Any process that results in a change in state or activity of a cell (in terms of movement, secretion, enzyme production, gene expression, etc.) as a result of a peptide stimulus.
Identifier: GO:1901653
Parent terms: is a cellular response to chemical stimulus; is a response to peptide
